GO term: tRNA surveillance
Species: Mus musculus
Database: Gene Ontology annotations
Description: The set of processes involved in identifying and degrading defective or aberrant tRNAs.
Identifier: GO:0106354
Parent terms: is a tRNA decay; is a RNA surveillance
Child terms with annotated genes: TRAMP-dependent tRNA surveillance pathway (7)
Aspect: biological process
Evidence codes: IEA electronic annotation; ISO sequence orthology

Genes annotated directly (1):
- Trnt1 (tRNA nucleotidyl transferase, CCA-adding, 1): involved in, IEA; ISO

Further genes annotated to more specific terms (7):
Exosc3, Exosc7, Zcchc7, Exosc10, Exosc2, Exosc8, Exosc9
